Organism: Caenorhabditis elegans
Source: Gene Ontology annotations
Aspect: molecular function
Evidence codes: IEA electronic annotation

Genes annotated directly (2):
- fzr-1 (Fizzy-related protein homolog): enables, IEA
- fzy-1 (WD repeat-containing protein fzy-1): enables, IEA

Further genes annotated to more specific terms (1):
- prx-12 (Peroxisome assembly protein 12)

GO term: ubiquitin-protein transferase activator activity
Binds to and increases the activity of a ubiquitin-protein transferase.
Identifier: GO:0097027
Parent terms: is a enzyme activator activity; is a ubiquitin-protein transferase regulator activity
Child terms with annotated genes: ubiquitin ligase activator activity (3)
